microRNA set: TTC30A
Species: Homo sapiens
Database: miEAA, miRTarBase mature

microRNAs (1):
hsa-miR-186-5p
